Nematostella vectensis: curated Gene Ontology annotations
Source: UniProt-GOA
Evidence codes: EXP inferred from experiment; IDA direct assay; IMP mutant phenotype; IPI physical interaction; ISS sequence or structural similarity

2',3'-cyclic GMP-AMP binding (molecular function, GO:0061507)
- v1g246111 (Stimulator of interferon genes protein): enables, IDA PMID:26300263

2',3'-cyclic GMP-AMP synthase activity (molecular function, GO:0061501)
- v1g211400 (Cyclic GMP-AMP synthase): enables, IMP PMID:26300263

2-(3-amino-3-carboxypropyl)histidine synthase activity (molecular function, GO:0090560)
- dph2 (2-(3-amino-3-carboxypropyl)histidine synthase subunit 2): contributes to, ISS
- dph1 (2-(3-amino-3-carboxypropyl)histidine synthase subunit 1): enables, ISS; contributes to, ISS

4 iron, 4 sulfur cluster binding (molecular function, GO:0051539)
- dph2: enables, ISS
- dph1: enables, ISS

5-hydroxymethyl-dUMP N-hydrolase activity (molecular function, GO:0070694)
- v1g160099 (Putative 2'-deoxynucleoside 5'-phosphate N-hydrolase 1): enables, ISS

ADP-ribose diphosphatase activity (molecular function, GO:0047631)
- TRPM2 (Transient receptor potential cation channel subfamily M member-like 2): enables, IMP PMID:27333281

AMPylase activity (molecular function, GO:0070733)
- v1g194069 (Protein adenylyltransferase Fic): enables, ISS

FMN binding (molecular function, GO:0010181)
- v1g105379 (Iodotyrosine deiodinase): enables, IDA PMID:24153409

GDP-fucose transmembrane transporter activity (molecular function, GO:0005457)
- slc35c1 (GDP-fucose transporter 1): enables, ISS

GTPase activity (molecular function, GO:0003924)
- v1g236547 (Elongation factor G, mitochondrial): enables, ISS

chromatin binding (molecular function, GO:0003682)
- NEMVEDRAFT_v1g217532 (Ubiquitin carboxyl-terminal hydrolase): enables, ISS

cyclic-di-GMP binding (molecular function, GO:0035438)
- v1g246111: enables, IDA PMID:26300263

cysteine-type deubiquitinase activity (molecular function, GO:0004843)
- NEMVEDRAFT_v1g217532: enables, ISS

guanyl-nucleotide exchange factor activity (molecular function, GO:0005085)
- v1g226489 (Ragulator complex protein LAMTOR5 homolog): contributes to, ISS
- v1g232793 (Ragulator complex protein LAMTOR4 homolog): contributes to, ISS

iodotyrosine deiodinase activity (molecular function, GO:0140616)
- v1g105379: enables, IDA PMID:24153409

iron-sulfur cluster binding (molecular function, GO:0051536)
- v1g236650 (Cytosolic Fe-S cluster assembly factor NUBP1 homolog): enables, ISS

ligand-gated calcium channel activity (molecular function, GO:0099604)
- TRPM2: enables, IDA PMID:25620041; enables, IDA PMID:27333281; enables, IDA PMID:28775320

ligand-gated sodium channel activity (molecular function, GO:0015280)
- TRPM2: enables, IDA PMID:29745897

malate synthase activity (molecular function, GO:0004474)
- NEMVEDRAFT_v1g160432 (Malate synthase): enables, IDA PMID:37043529

methylthioribulose 1-phosphate dehydratase activity (molecular function, GO:0046570)
- v1g197093 (Probable methylthioribulose-1-phosphate dehydratase): enables, ISS

molecular adaptor activity (molecular function, GO:0060090)
- v1g226489: contributes to, ISS
- v1g232793: contributes to, ISS

nicotinate-nucleotide diphosphorylase (carboxylating) activity (molecular function, GO:0004514)
- qprt (Nicotinate-nucleotide pyrophosphorylase [carboxylating]): enables, ISS

protein binding (molecular function, GO:0005515)
- NEMVEDRAFT_v1g238589 (BZIP domain-containing protein): enables, IPI with UniProtKB:A7RXL3 PMID:23661758; enables, IPI with UniProtKB:A7S1A3 PMID:23661758; enables, IPI with UniProtKB:A7S1X3 PMID:23661758
- NEMVEDRAFT_v1g243410 (BZIP domain-containing protein): enables, IPI with UniProtKB:A7S1X3 PMID:23661758; enables, IPI with UniProtKB:A7SXY9 PMID:23661758
- NEMVEDRAFT_v1g80243 (BZIP domain-containing protein): enables, IPI with UniProtKB:A7RFQ5 PMID:23661758; enables, IPI with UniProtKB:A7RN55 PMID:23661758; enables, IPI with UniProtKB:A7S1X3 PMID:23661758
- NEMVEDRAFT_v1g127893 (BZIP domain-containing protein): enables, IPI with UniProtKB:A7S0E2 PMID:23661758
- NEMVEDRAFT_v1g39846 (BZIP domain-containing protein): enables, IPI with UniProtKB:A7RFN4 PMID:23661758; enables, IPI with UniProtKB:A7RN55 PMID:23661758; enables, IPI with UniProtKB:A7S1X3 PMID:23661758
- NEMVEDRAFT_v1g242270 (BZIP domain-containing protein): enables, IPI with UniProtKB:A7RFN4 PMID:23661758; enables, IPI with UniProtKB:A7RFQ5 PMID:23661758; enables, IPI with UniProtKB:A7RHZ9 PMID:23661758
- NEMVEDRAFT_v1g248021 (X-box-binding protein 1): enables, IPI with UniProtKB:A7S7R0 PMID:23661758
- NEMVEDRAFT_v1g126097 (BZIP domain-containing protein): enables, IPI with UniProtKB:A7S1X3 PMID:23661758; enables, IPI with UniProtKB:A7S4U3 PMID:23661758; enables, IPI with UniProtKB:A7S4U5 PMID:23661758
- NEMVEDRAFT_v1g246444 (BZIP domain-containing protein): enables, IPI with UniProtKB:A7RIQ6 PMID:23661758
- NEMVEDRAFT_v1g241379 (BZIP domain-containing protein): enables, IPI with UniProtKB:A7RIQ6 PMID:23661758; enables, IPI with UniProtKB:A7S1X3 PMID:23661758; enables, IPI with UniProtKB:A7SDE7 PMID:23661758
- NEMVEDRAFT_v1g244559 (BZIP domain-containing protein): enables, IPI with UniProtKB:A7RIQ6 PMID:23661758; enables, IPI with UniProtKB:A7RQI7 PMID:23661758; enables, IPI with UniProtKB:A7RWP1 PMID:23661758
- NEMVEDRAFT_v1g104726 (BZIP domain-containing protein): enables, IPI with UniProtKB:A7RQI7 PMID:23661758; enables, IPI with UniProtKB:A7RWP1 PMID:23661758
- NEMVEDRAFT_v1g29743 (BZIP domain-containing protein): enables, IPI with UniProtKB:A7RIQ6 PMID:23661758; enables, IPI with UniProtKB:A7RQI7 PMID:23661758; enables, IPI with UniProtKB:A7RWP1 PMID:23661758
- NEMVEDRAFT_v1g248713 (BZIP domain-containing protein): enables, IPI with UniProtKB:A7SDE7 PMID:23661758
- NEMVEDRAFT_v1g99714 (BZIP domain-containing protein): enables, IPI with UniProtKB:A7SQR2 PMID:23661758
- NEMVEDRAFT_v1g34679 (BZIP domain-containing protein): enables, IPI with UniProtKB:A7RIQ6 PMID:23661758; enables, IPI with UniProtKB:A7RWP1 PMID:23661758
- NEMVEDRAFT_v1g87565 (BZIP domain-containing protein): enables, IPI with UniProtKB:A7RFN4 PMID:23661758; enables, IPI with UniProtKB:A7RFQ5 PMID:23661758
- NEMVEDRAFT_v1g197394 (BZIP domain-containing protein): enables, IPI with UniProtKB:A7S1X3 PMID:23661758
- NEMVEDRAFT_v1g233229 (BZIP domain-containing protein): enables, IPI with UniProtKB:A7RIQ6 PMID:23661758; enables, IPI with UniProtKB:A7RQI7 PMID:23661758; enables, IPI with UniProtKB:A7RWP1 PMID:23661758
- NEMVEDRAFT_v1g114346 (BZIP domain-containing protein): enables, IPI with UniProtKB:A7RXL3 PMID:23661758; enables, IPI with UniProtKB:A7S1X3 PMID:23661758; enables, IPI with UniProtKB:A7T4J9 PMID:23661758
- NEMVEDRAFT_v1g232694 (BZIP domain-containing protein): enables, IPI with UniProtKB:A7RIQ6 PMID:23661758; enables, IPI with UniProtKB:A7RQI7 PMID:23661758; enables, IPI with UniProtKB:A7RWP1 PMID:23661758
- NEMVEDRAFT_v1g95962 (BZIP domain-containing protein): enables, IPI with UniProtKB:A7S1A3 PMID:23661758; enables, IPI with UniProtKB:A7S1X3 PMID:23661758; enables, IPI with UniProtKB:A7S4U3 PMID:23661758

queuosine nucleosidase activity (molecular function, GO:0106432)
- v1g230591 (Queuosine 5'-phosphate N-glycosylase/hydrolase): enables, ISS

translation elongation factor activity (molecular function, GO:0003746)
- v1g236547: enables, ISS

ubiquitin-protein transferase activity (molecular function, GO:0004842)
- v1g237158 (Ubiquitin-conjugating enzyme E2 S): contributes to, ISS

zinc ion binding (molecular function, GO:0008270)
- v1g197093: enables, ISS
- v1g245604 (UPF0587 protein v1g245604): enables, ISS

GDP-fucose import into Golgi lumen (biological process, GO:0036085)
- slc35c1: involved in, ISS

RNA polymerase II transcription initiation surveillance (biological process, GO:0160240)
- ints9 (Integrator complex subunit 9 homolog): involved in, ISS

anaphase-promoting complex-dependent catabolic process (biological process, GO:0031145)
- v1g237158: involved in, ISS

calcium ion transmembrane transport (biological process, GO:0070588)
- TRPM2: involved in, IDA PMID:25620041; involved in, IDA PMID:27333281; involved in, IDA PMID:28775320

cellular response to amino acid stimulus (biological process, GO:0071230)
- v1g226489: involved in, ISS
- v1g232793: involved in, ISS

cilium organization (biological process, GO:0044782)
- v1g200856 (Protein Flattop homolog): involved in, ISS

deoxyribonucleoside monophosphate catabolic process (biological process, GO:0009159)
- v1g160099: involved in, ISS

epigenetic regulation of gene expression (biological process, GO:0040029)
- NEMVEDRAFT_v1g217532: involved in, ISS

exit from mitosis (biological process, GO:0010458)
- v1g237158: involved in, ISS

free ubiquitin chain polymerization (biological process, GO:0010994)
- v1g237158: involved in, ISS

glyoxylate cycle (biological process, GO:0006097)
- NEMVEDRAFT_v1g160432: involved in, IDA PMID:37043529

heterochromatin formation (biological process, GO:0031507)
- NEMVEDRAFT_v1g217532: involved in, ISS

iron-sulfur cluster assembly (biological process, GO:0016226)
- v1g210509 (Probable cytosolic Fe-S cluster assembly factor v1g210509): involved in, ISS
- v1g236650: involved in, ISS

maintenance of mitotic sister chromatid cohesion (biological process, GO:0034088)
- v1g174619 (MAU2 chromatid cohesion factor homolog): involved in, ISS

mitochondrial translational elongation (biological process, GO:0070125)
- v1g236547: involved in, ISS

positive regulation of TOR signaling (biological process, GO:0032008)
- v1g226489: involved in, ISS
- v1g232793: involved in, ISS

positive regulation of cell growth (biological process, GO:0030307)
- v1g160099: involved in, ISS

positive regulation of macroautophagy (biological process, GO:0016239)
- v1g246111: involved in, IDA PMID:30842662

positive regulation of ubiquitin protein ligase activity (biological process, GO:1904668)
- v1g237158: involved in, ISS

protein K11-linked ubiquitination (biological process, GO:0070979)
- v1g237158: involved in, ISS

protein histidyl modification to diphthamide (biological process, GO:0017183)
- dph2: involved in, ISS
- dph1: involved in, ISS

protein localization to lysosome (biological process, GO:0061462)
- v1g226489: involved in, ISS
- v1g232793: involved in, ISS

protein maturation (biological process, GO:0051604)
- v1g226592 (Probable cytosolic iron-sulfur protein assembly protein CIAO1 homolog): involved in, ISS

regulation of cell size (biological process, GO:0008361)
- v1g226489: involved in, ISS
- v1g232793: involved in, ISS

ribosomal small subunit biogenesis (biological process, GO:0042274)
- pno1 (RNA-binding protein pno1): involved in, ISS

sodium ion transmembrane transport (biological process, GO:0035725)
- TRPM2: involved in, IDA PMID:29745897

2-(3-amino-3-carboxypropyl)histidine synthase complex (cellular component, GO:0120513)
- dph2: part of, ISS
- dph1: part of, ISS

Golgi membrane (cellular component, GO:0000139)
- slc35c1: located in, ISS

INTAC complex (cellular component, GO:0160232)
- ints9: part of, ISS

PR-DUB complex (cellular component, GO:0035517)
- NEMVEDRAFT_v1g217532: part of, ISS

Ragulator complex (cellular component, GO:0071986)
- v1g226489: part of, ISS
- v1g232793: part of, ISS

SMC loading complex (cellular component, GO:0032116)
- v1g174619: part of, ISS

anaphase-promoting complex (cellular component, GO:0005680)
- v1g237158: part of, ISS

apical plasma membrane (cellular component, GO:0016324)
- v1g200856: located in, ISS

chromatin (cellular component, GO:0000785)
- NEMVEDRAFT_v1g217532: located in, ISS
- v1g174619: located in, ISS

chromosome (cellular component, GO:0005694)
- HPF1 (Histone PARylation factor 1): located in, ISS

ciliary basal body (cellular component, GO:0036064)
- v1g200856: located in, ISS

cilium (cellular component, GO:0005929)
- v1g200856: located in, ISS

cytoplasm (cellular component, GO:0005737)
- ints9: located in, ISS
- v1g247787 (Glucose-induced degradation protein 8 homolog): located in, ISS
- cdc5l (Cell division cycle 5-related protein): located in, ISS
- thoc7 (THO complex subunit 7 homolog): located in, ISS

cytosol (cellular component, GO:0005829)
- v1g236650: located in, ISS

endoplasmic reticulum membrane (cellular component, GO:0005789)
- v1g246111: located in, ISS

extracellular region (cellular component, GO:0005576)
- v1g113108 (N.vectensis toxin 1 1): located in, EXP PMID:18538344
- v1g113166 (N.vectensis toxin 1 5): located in, EXP PMID:18538344
- v1g113210 (N.vectensis toxin 1 4): located in, EXP PMID:18538344
- v1g113139 (N.vectensis toxin 1 3): located in, EXP PMID:18538344
- v1g113105 (N.vectensis toxin 1 7): located in, EXP PMID:18538344
- v1g150294 (Putative N.vectensis toxin 1 9): located in, EXP PMID:18538344
- K7Z9Q9 (Nematocyst expressed protein 6): located in, EXP PMID:23151943
- v1g113065 (N.vectensis toxin 1 2): located in, EXP PMID:18538344
- v1g239676 (Nematocyst expressed protein 4): located in, EXP PMID:23151943
- v1g239401 (Toxin NvePTx1): located in, ISS
- v1g219037 (Nematocyst expressed protein 8): located in, EXP PMID:23151943
- v1g238654 (Nematocyst expressed protein 3): located in, EXP PMID:23151943
- v1g113221 (N.vectensis toxin 1 6): located in, EXP PMID:18538344
- v1g113209 (N.vectensis toxin 1 8): located in, EXP PMID:18538344
- P0DQR6 (Neurotoxin ShK-like1): located in, EXP PMID:33060291
- v1g238655 (Nematocyst expressed protein 3-like): located in, EXP PMID:29424690

integrator complex (cellular component, GO:0032039)
- ints9: part of, ISS

lysosomal membrane (cellular component, GO:0005765)
- bloc1s2 (Biogenesis of lysosome-related organelles complex 1 subunit 2): located in, ISS
- v1g233178 (BLOC-1-related complex subunit 8 homolog): located in, ISS

lysosome (cellular component, GO:0005764)
- v1g226489: located in, ISS
- v1g232793: located in, ISS

membrane (cellular component, GO:0016020)
- v1g194069: located in, ISS

mitochondrial matrix (cellular component, GO:0005759)
- acn9 (Succinate dehydrogenase assembly factor 3, mitochondrial): located in, ISS

nematocyst (cellular component, GO:0042151)
- K7Z9Q9: located in, EXP PMID:23151943
- v1g239676: located in, EXP PMID:23151943
- v1g239401: located in, ISS
- v1g219037: located in, EXP PMID:23151943
- v1g238654: located in, EXP PMID:23151943
- P0DQR6: located in, EXP PMID:33060291
- v1g238655: located in, EXP PMID:29424690

nuclear speck (cellular component, GO:0016607)
- thoc7: located in, ISS

nucleoplasm (cellular component, GO:0005654)
- v1g174619: located in, ISS

nucleus (cellular component, GO:0005634)
- ints9: located in, ISS; is active in, ISS
- v1g174619: located in, ISS
- v1g247787: located in, ISS
- v1g160099: located in, ISS
- HPF1: located in, ISS
- thoc7: located in, ISS

plasma membrane (cellular component, GO:0005886)
- TRPM2: located in, IDA PMID:27333281; located in, IDA PMID:28775320

small-subunit processome (cellular component, GO:0032040)
- pno1: part of, ISS
